# ERK1 and ERK2 cascade

Organism: Drosophila melanogaster
Source: Gene Ontology annotations
Aspect: biological process
Evidence codes: HGI high-throughput genetic interaction; IBA biological aspect of ancestor; IDA direct assay; IGI genetic interaction; IMP mutant phenotype

A MAPK cascade containing at least the ERK1 or ERK2 MAP kinases. It starts with the activation of a MAP3K, and the consecutive activation of a MPK2K and of ERK1 or ERK2. The cascade can also contain an additional tier: the upstream MAP4K. The kinases in each tier phosphorylate and activate the kinase in the downstream tier. The ERK1/ERK2 cascade is activated by mitogens, growth factors, G protein-coupled receptors, and results in cellular responses such as cell proliferation, cell differentiation and development.

Genes annotated directly (3):
- Dsor1 (Downstream of raf1): involved in, IGI with rl PMID:10823906; IDA PMID:11850406; IDA PMID:16600912; HGI with Ras85D PMID:24643257; 3 more
- Raf (Raf oncogene): involved in, IDA PMID:11850406; IDA PMID:16600912; IDA PMID:29433126; IBA
- rl (rolled): involved in, IGI with Dsor1 PMID:10823906; IDA PMID:11850406; IDA PMID:16600912; HGI with Ras85D PMID:24643257; 2 more

Identifier: GO:0070371
Synonyms: ERK1 and ERK2 signaling pathway; ERK1 and ERK2 signalling pathway; ERK1/2 cascade; extracellular signal-regulated kinase 1/2 (ERK1/2) cascade; extracellular signal-regulated kinase 1/2 cascade
Parent terms: is a MAPK cascade
